Organism: Danio rerio
Source: FishEnrichr library Anatomy GeneRIF Predicted zscore
Set type: genes predicted for the term from their co-expression with genes already linked to it

Genes (50):
- anln (anillin, actin binding protein)
- atp2b1a (ATPase plasma membrane Ca2+ transporting 1a)
- aurkb (aurora kinase B)
- brca2 (BRCA2 DNA repair associated)
- brd2a (bromodomain containing 2a)
- cdh1 (cadherin 1, type 1, E-cadherin (epithelial))
- chd7 (chromodomain helicase DNA binding protein 7)
- ctcf (CCCTC-binding factor (zinc finger protein))
- cyp11a1.1 (cytochrome P450 family 11 subfamily A member 1, tandem duplicate 1)
- ddx39ab (DExD-box helicase 39Ab)
- desi2 (desumoylating isopeptidase 2)
- dnmt1 (DNA methyltransferase 1)
- dvl2 (dishevelled segment polarity protein 2)
- epb41l5 (erythrocyte membrane protein band 4.1 like 5)
- epcam (epithelial cell adhesion molecule)
- exoc5 (exocyst complex component 5)
- fgfr1a (fibroblast growth factor receptor 1a)
- gdf3 (growth differentiation factor 3)
- gna13b (G protein subunit alpha 13b)
- hmmr (hyaluronan mediated motility receptor)
- ildr1b (immunoglobulin like domain containing receptor 1b)
- kif11 (kinesin family member 11)
- lnx2b (ligand of numb-protein X 2b)
- mcoln1a (mucolipin TRP cation channel 1a)
- med24 (mediator complex subunit 24)
- mid1ip1l (MID1 interacting protein 1, like)
- mtrex (Mtr4 exosome RNA helicase)
- myh9a (myosin, heavy chain 9a, non-muscle)
- nanog (nanog homeobox)
- ninl (ninein-like)
- ntn4 (netrin 4)
- p2rx4a (purinergic receptor P2X, ligand-gated ion channel, 4a)
- plxnb2a.1 (plexin b2a, tandem duplicate 1)
- pou5f3 (POU domain, class 5, transcription factor 3)
- prkci (protein kinase C, iota)
- rab8a (RAB8A, member RAS oncogene family)
- rac1a (Rac family small GTPase 1a)
- rock2a (rho-associated, coiled-coil containing protein kinase 2a)
- sall4 (spalt-like transcription factor 4)
- smad2 (SMAD family member 2)
- smarca4a (SWI/SNF related BAF chromatin remodeling complex subunit ATPase 4a)
- sox11b (SRY-box transcription factor 11b)
- tdgf1 (teratocarcinoma-derived growth factor 1)
- tjp3 (tight junction protein 3)
- tpcn2 (two pore segment channel 2)
- uhrf1 (ubiquitin-like with PHD and ring finger domains 1)
- urb2 (URB2 ribosome biogenesis homolog)
- vrtn (vertebrae development associated)
- wnt8a (wingless-type MMTV integration site family, member 8a)
- znf574 (zinc finger protein 574)

Gene list: yolk
